# Fanconi anemia complementation group R

Organism: Homo sapiens
Source: Alliance of Genome Resources disease annotations
Evidence codes: IAGP association of genotype and phenotype

A Fanconi anemia that has material basis in heterozygous mutation in the RAD51 gene on chromosome 15q15.

Associated genes (1):
- RAD51 (RAD51 recombinase): implicated, IAGP

Identifier: DOID:0111090
Synonyms: Fanconi anemia of complementation group R; FANCR
Parent terms: is a autosomal dominant disease; is a Fanconi anemia
